Organism: Homo sapiens
Source: miEAA, miRTarBase mature

microRNAs (2):
hsa-let-7a-5p, hsa-miR-218-5p

microRNA set: DIS3L2
